Zmynd8
Mus musculus, miEAA, TransmiR Transcription factors precursor

microRNAs (3):
mmu-mir-101c, mmu-mir-12191, mmu-mir-6236
